Organism: Homo sapiens
Source: Gene Ontology annotations
Aspect: biological process
Evidence codes: IBA biological aspect of ancestor; IEA electronic annotation; IMP mutant phenotype; ISS sequence or structural similarity; NAS non-traceable author statement

Genes annotated directly (4):
- SYNGR1 (synaptogyrin 1): involved in, ISS; IBA; IEA
- SYNGR2 (synaptogyrin 2): involved in, ISS; IBA
- SYP (synaptophysin): involved in, NAS PMID:10620806
- TOR1A (torsin family 1 member A): involved in, IMP PMID:24930953

Genes annotated directly: involved in, IBA (4):
- A8MWL6
- AP3D1 (adaptor related protein complex 3 subunit delta 1)
- SYNGR3 (synaptogyrin 3)
- SYNGR4 (synaptogyrin 4)

Further genes annotated to more specific terms (11):
STX1B, STX11, PRRT2, STX2, SNAP25, SNAP29, STX19, STXBP1, SNAP23, SYT1, SNAP47

GO term: synaptic vesicle membrane organization
A process that is carried out at the cellular level which results in the assembly, arrangement of constituent parts, or disassembly of the membrane surrounding a synaptic vesicle.
Identifier: GO:0048499
Synonyms: synaptic vesicle membrane organisation
Parent terms: is a membrane organization; part of endomembrane system organization
Child terms with annotated genes: synaptic vesicle fusion to presynaptic active zone membrane (11)
